Organism: Mus musculus
Source: Gene Ontology annotations
Aspect: biological process
Evidence codes: IDA direct assay; IEA electronic annotation; IMP mutant phenotype; ISO sequence orthology

Genes annotated directly (5):
- Myl2 (myosin, light polypeptide 2, regulatory, cardiac, slow): involved in, IDA PMID:16908724
- Nos1 (nitric oxide synthase 1, neuronal): involved in, IMP PMID:17242280
- Ryr2 (ryanodine receptor 2, cardiac): involved in, IEA; ISO
- Slc8a1 (solute carrier family 8 (sodium/calcium exchanger), member 1): involved in, ISO
- Slc9a1 (solute carrier family 9 (sodium/hydrogen exchanger), member 1): involved in, IEA; ISO

GO term: positive regulation of the force of heart contraction
Any process that increases the force of heart muscle contraction.
Identifier: GO:0098735
Parent terms: is a regulation of the force of heart contraction
